positive regulation of anterograde synaptic vesicle transport
Xenopus tropicalis, Gene Ontology annotations

Any process that activates or increases the frequency, rate or extent of anterograde synaptic vesicle transport.

Identifier: GO:1903744
Synonyms: up regulation of anterograde synaptic vesicle transport; up-regulation of anterograde synaptic vesicle transport; upregulation of anterograde synaptic vesicle transport
Parent terms: is a positive regulation of vesicle transport along microtubule; is a positive regulation of synaptic vesicle transport; is a regulation of anterograde synaptic vesicle transport
Regulates: positively regulates anterograde synaptic vesicle transport
Aspect: biological process
Evidence codes: IBA biological aspect of ancestor

Genes annotated directly (1):
- borcs5 (BLOC-1 related complex subunit 5): involved in, IBA
